MP_MUSCLE_TWITCH
Mus musculus, MSigDB 2026.2.Mm, Mammalian Phenotype Ontology

minor, sometimes imperceptible, local muscle contractions or uncontrollable movement of a single muscle group served by a single motor nerve fiber or filament sometime, but not always, indicating a neurological disorder

Exact source: MP:0009046

Members (66):
Agrn, Aldh5a1, Anxa11, Arhgef9, Arx, Atcay, Atp2b1, Atxn7, Bsn, Cacna1a, Cacna2d2, Cacnb4, Ccr10, Cit, Clcn1, Cntnap1, Cstb, Dst, Dync1h1, Efhc1, Eml1, Epm2a, Gabra1, Gabrb3, Gabrg2,
Gad2, Galc, Gan, Glra1, Glrb, Grid2, Grm1, Hgs, Hmx3, Hoxa1, Hoxc8, Htra2, Hydin, Itpr1, Kcna1, Kcnc2, Kcnj11, Kcnq1, Kcnv1, Lama2, Myo5a, Neu1, Nhlrc1, Npas4, Nrp2,
Pcmt1, Plaur, Ppargc1a, Ppt1, Ppt2, Reln, Ryr1, Scn4a, Scn8a, Sgce, Slc6a5, Slc7a10, Snap25, Synm, Tfap2b, Usp14
